Gene list: Kidney-L3-Distal Convoluted Tubule Type 1
Species: Homo sapiens
Database: Enrichr library Azimuth 2023
Set type: marker genes of a cell type
Resource: https://azimuth.hubmapconsortium.org/

Genes (9):
- TRPM6 (transient receptor potential cation channel subfamily M member 6)
- CACNA1D (calcium voltage-gated channel subunit alpha1 D)
- ARHGAP6 (Rho GTPase activating protein 6)
- EGF (epidermal growth factor)
- TMEM52B (transmembrane protein 52B)
- LINC01762 (long independently transcribed non-coding RNA 1762)
- FGF13 (fibroblast growth factor 13)
- TRPM7 (transient receptor potential cation channel subfamily M member 7)
- SLC12A3 (solute carrier family 12 member 3)
